Cataplexy
Homo sapiens, Harmonizome dataset CTD Gene-Disease Associations

A sudden and transient episode of bilateral loss of muscle tone, often triggered by emotions. (Human Phenotype Ontology, HP_0002524)

Link: http://ctdbase.org/detail.go?type=disease&acc=MESH:D002385
Set type: disease
Association: gene-disease associations by manual literature curation
Measurement: association by literature curation

Genes (30):
- NPY (neuropeptide Y)
- FOS (Fos proto-oncogene, AP-1 transcription factor subunit)
- SLC6A4 (solute carrier family 6 member 4)
- ARC (activity regulated cytoskeleton associated protein)
- PRL (prolactin)
- DRD2 (dopamine receptor D2)
- SLC6A3 (solute carrier family 6 member 3)
- SLC22A2 (solute carrier family 22 member 2)
- SLC18A2 (solute carrier family 18 member A2)
- HTR2C (5-hydroxytryptamine receptor 2C)
- KCNH2 (potassium voltage-gated channel subfamily H member 2)
- FNDC4 (fibronectin type III domain containing 4)
- TH (tyrosine hydroxylase)
- DRD3 (dopamine receptor D3)
- MAPK1 (mitogen-activated protein kinase 1)
- GDPD3 (glycerophosphodiester phosphodiesterase domain containing 3)
- FOSB (FosB proto-oncogene, AP-1 transcription factor subunit)
- CYP2D6 (cytochrome P450 family 2 subfamily D member 6 (gene/pseudogene))
- BDNF (brain derived neurotrophic factor)
- CREB1 (cAMP responsive element binding protein 1)
- DRD1 (dopamine receptor D1)
- JUN (Jun proto-oncogene, AP-1 transcription factor subunit)
- SERPINA3 (serpin family A member 3)
- DEPP1 (DEPP autophagy regulator 1)
- WIPI1 (WD repeat domain, phosphoinositide interacting 1)
- EGR1 (early growth response 1)
- GFAP (glial fibrillary acidic protein)
- HOMER1 (homer scaffold protein 1)
- SLC6A2 (solute carrier family 6 member 2)
- MAPK3 (mitogen-activated protein kinase 3)
